Organism: Homo sapiens
Source: Enrichr library Rare Diseases AutoRIF Gene Lists
Set type: genes associated with a disease
Resource: https://amp.pharm.mssm.edu/geneshot/

Genes (15):
- CAD (carbamoyl-phosphate synthetase 2, aspartate transcarbamylase, and dihydroorotase)
- SOX10 (SRY-box transcription factor 10)
- CD4 (CD4 molecule)
- C2 (complement C2)
- MAL (mal, T cell differentiation protein (MAL blood group))
- CD1A (CD1a molecule)
- MITF (melanocyte inducing transcription factor)
- ITCH (itchy E3 ubiquitin protein ligase)
- CD68 (CD68 molecule)
- LPP (LIM domain containing preferred translocation partner in lipoma)
- GAN (gigaxonin)
- CD36 (CD36 molecule (CD36 blood group))
- MLANA (melan-A)
- BRAF (B-Raf proto-oncogene, serine/threonine kinase)
- NOTO (notochord homeobox)

Gene set: Lichen planus pigmentosus
